MYB46 (AT5G12870)
Arabidopsis thaliana, AGRIS AtRegNet

Confirmed direct targets, PMID 25533953 (1):
- IRX1 (cellulose synthase family protein)

Confirmed direct targets, activated (5):
- AT1G66810 (Zinc finger C-x8-C-x5-C-x3-H type family protein)
- CESA4 (cellulose synthase A4)
- IRX3 (Cellulose synthase family protein)
- MYB54 (myb domain protein 54)
- MYB63 (myb domain protein 63)

Confirmed direct targets, activated, PMID 19122102 (1):
MYB58

Confirmed direct targets, activated, PMID 19808805 (1):
- MYB43 (myb domain protein 43)

Confirmed direct targets, activated, PMID 22197883 (23):
- ROP2 (RHO-related protein from plants 2)
- MYB6 (myb domain protein 6)
- scpl48 (serine carboxypeptidase-like 48)
- CCoAOMT1 (S-adenosyl-L-methionine-dependent methyltransferases superfamily protein)
- AT4G11310 (Papain family cysteine protease)
- BLH2 (BEL1-like homeodomain 2)
- MYB32 (myb domain protein 32)
- BLH6 (BEL1-like homeodomain 6)
- ATCAD4 (GroES-like zinc-binding alcohol dehydrogenase family protein)
- BEL10 (BEL1-like homeodomain 10)
- AT2G28200 (C2H2-type zinc finger family protein)
- IRX14-L (Nucleotide-diphospho-sugar transferases superfamily protein)
- UXS3 (UDP-glucuronic acid decarboxylase 3)
- PAL1 (PHE ammonia lyase 1)
- IAA28 (indole-3-acetic acid inducible 28)
- BLH3 (BEL1-like homeodomain 3)
- 4CL3 (4-coumarate:CoA ligase 3)
- ROP1 (RHO-related protein from plants 1)
- TRY (Homeodomain-like superfamily protein)
- ARAC5 (RAC-like GTP binding protein 5)
- scpl29 (serine carboxypeptidase-like 29)
- bZIP6 (basic leucine-zipper 6)
- MYB7 (myb domain protein 7)

Confirmed direct targets, activated, PMID 22271306 (1):
KNAT7

Unconfirmed direct targets, activated, PMID 19674407 (2):
- MYB52 (myb domain protein 52)
- MYB4 (myb domain protein 4)
